Organism: Xenopus tropicalis
Source: Alliance of Genome Resources disease annotations
Evidence codes: IEA electronic annotation

Associated genes (1):
- slc44a4 (solute carrier family 44 member 4): implicated via orthology, IEA based on SLC44A4 (Hsa)

Disease: autosomal dominant nonsyndromic deafness 72
An autosomal dominant nonsyndromic deafness that has material basis in heterozygous mutation in the SLC44A4 gene on chromosome 6p21.
Identifier: DOID:0080268
Synonyms: autosomal dominant deafness 72; DFNA72; HEARING LOSS, AUTOSOMAL DOMINANT 72; SLC44A4-RELATED CONDITION
Parent terms: is a autosomal dominant nonsyndromic deafness
